6-deoxy-6-sulfofructose kinase activity
Escherichia coli K-12, Gene Ontology annotations

Catalysis of the reaction 6-deoxy-6-sulfofructose + ATP = 6-deoxy-6-sulfofructose-1-phosphate + ADP.

Identifier: GO:0061594
Parent terms: is a phosphotransferase activity, alcohol group as acceptor
Aspect: molecular function
Evidence codes: EXP inferred from experiment; IBA biological aspect of ancestor; IDA direct assay; IEA electronic annotation

Genes annotated directly (1):
- yihV (6-deoxy-6-sulfofructose kinase): enables, IDA PMID:24463506; EXP PMID:33791429; IEA; IBA
